# TICAM1

Organism: Homo sapiens
Source: miEAA, NPInter mature

microRNAs (15):
- hsa-miR-412-3p
- hsa-miR-30e-3p
- hsa-miR-206
- hsa-miR-219a-2-3p
- hsa-miR-30a-3p
- hsa-miR-1-3p
- hsa-miR-30d-3p
- hsa-miR-30c-1-3p
- hsa-miR-148b-3p
- hsa-miR-4256
- hsa-miR-1912-3p
- hsa-miR-145-3p
- hsa-miR-193b-3p
- hsa-miR-3121-3p
- hsa-miR-30b-3p
